Organism: Homo sapiens
Source: Gene Ontology annotations
Aspect: molecular function
Evidence codes: IEA electronic annotation

Genes annotated directly (1):
- CDIPT (CDP-diacylglycerol--inositol 3-phosphatidyltransferase): enables, IEA

Further genes annotated to more specific terms (87):
TRPC3, PMP2, NPC1, MINAR2, SOAT1, CYTH2, SYP, OSBPL8, TMEM97, OSBPL5, PIKFYVE, RBP4, XPR1, SCARB2, ADAP1, APOA1, LRAT, SULT2B1, VDAC1, SCP2, APOC3, TSPO, STARD5, NR1H3, FABP1,
PRKCE, SIDT1, GRAMD1A, STARD3, VDAC2, RBP3, RPH3A, NPC1L1, TRPC5, MTOR, GPR155, STARD4, NPC2, OSBPL10, RBP1, TPK1, TRPC6, ABCA1, ASTN2, ANXA6, STARD3NL, ITPR3, CYP27C1, GLE1, APOD,
STING1, OSBPL7, CD81, OSBPL3, SMO, APOA2, SOAT2, PLCL2, OSBPL1A, OSBPL2, PTCH1, ITPR1, TRPC1, GRAMD1C, OSBP2, ERLIN1, CAV1, STAR, CYP2W1, ABCG1, ADH7, PROM2, ADAP2, TRPC7, TSPO2,
OSBPL6, GRAMD1B, SLC38A9, CETP, ITPR2, ADH4, NINJ2, APOF, NFE2L1, TRPC4, RBP2, SYT2

GO term: alcohol binding
Binding to an alcohol, any of a class of alkyl compounds containing a hydroxyl group.
Identifier: GO:0043178
Parent terms: is a small molecule binding
Child terms with annotated genes: inositol hexakisphosphate binding (4); cholesterol binding (57); retinol binding (9); thiamine binding (1); ethanol binding (2); inositol 1,3,4,5 tetrakisphosphate binding (5); inositol 1,4,5 trisphosphate binding (12)
